# Atorvastatin

Organism: Homo sapiens
Source: Harmonizome dataset HMDB Metabolites of Enzymes
Set type: metabolite
Association: protein-metabolite associations by manual literature curation
Measurement: association by literature curation

A dihydroxy monocarboxylic acid that is a member of the drug class known as statins, used primarily for lowering blood cholesterol and for preventing cardiovascular diseases. (Chemical Entities of Biological Interest Ontology, CHEBI_39548)

Genes (17):
AGT, APOB, CCL2, CD40LG, COL13A1, CRP, CYP3A4, HMGCR, MCM6, MCM7, PON1, PPARA, PPARG, RHOA, SERPINE1, TNF, VEGFA

Link: http://www.hmdb.ca/metabolites/HMDB05006
